Organism: Rattus norvegicus
Source: miEAA, GO Annotations indirect mature

microRNAs (3):
rno-miR-101b-3p rno-miR-181c-5p rno-miR-338-3p

microRNA set: cytochrome-c oxidase activity (GO:0004129)
